Saul-Wilson syndrome
Xenopus laevis, Alliance of Genome Resources disease annotations

A bone development disease characterized by early developmental delay primarily involving speech, distinct facial features, short stature, brachydactyly, clubfoot deformities, cataracts, and microcephaly that has material basis in heterozygous mutation in the COG4 gene on chromosome 16q22.1.

Identifier: DOID:0111673
Synonyms: MICROCEPHALIC OSTEODYSPLASTIC DYSPLASIA; microcephalic osteodysplastic dysplasia, Saul-Wilson type; SWILS
Parent terms: is a autosomal dominant disease; is a osteochondrodysplasia
Evidence codes: IEA electronic annotation

Associated genes (1):
- cog4.L (component of oligomeric golgi complex 4 L homeolog): implicated via orthology, IEA based on COG4 (Hsa)
